Compound: MDMA
Species: Homo sapiens
Database: DSigDB
Evidence: text mining of abstracts

Genes named with it (12):
- BCL2 (BCL2 apoptosis regulator): PMID 23508090, 23508562, 23975535, 21204248, 21850491, 21850491
- CASP3 (caspase 3): PMID 23671824, 23975535, 22983118, 24177245, 23820845, 20132834
- CYGB (cytoglobin): PMID 21360595, 23162568, 24725746, 21456632, 20170704, 22673010
- CYP2C8 (cytochrome P450 family 2 subfamily C member 8): PMID 22211929, 22573603, 23162568, 20599925, 20599925, 21456632
- DDR2 (discoidin domain receptor tyrosine kinase 2): PMID 24006318, 21453795, 21453795, 23308402, 23138574, 23030234
- GFAP (glial fibrillary acidic protein): PMID 23083295, 19882200, 23949956, 24108425, 23892197, 21303698
- HTR4 (5-hydroxytryptamine receptor 4): PMID 20740276, 23933156, 21562484, 21621587, 23958955, 23958955
- HTT (huntingtin): PMID 21886568, 21521647, 20002520, 20298763, 22353758, 20484864
- MAOB (monoamine oxidase B): PMID 23671824, 21621587, 20138954, 23949956, 21506960, 24862256
- SLC18A1 (solute carrier family 18 member A1): PMID 20002520, 19798748, 23949956, 24275046, 24486525
- SLC6A3 (solute carrier family 6 member 3): PMID 20066403, 23205838, 20015297, 21729720, 21562283, 22395730
- TAAR1 (trace amine associated receptor 1): PMID 25069249, 22897747, 24275046, 24486525, 24486525
